positive regulation of myeloid dendritic cell cytokine production
Mus musculus, Gene Ontology annotations

Any process that activates or increases the frequency, rate, or extent of myeloid dendritic cell cytokine production.

Identifier: GO:0002735
Synonyms: up regulation of myeloid dendritic cell cytokine production; up-regulation of myeloid dendritic cell cytokine production; upregulation of myeloid dendritic cell cytokine production
Parent terms: is a positive regulation of dendritic cell cytokine production; is a regulation of myeloid dendritic cell cytokine production; is a positive regulation of myeloid leukocyte mediated immunity; is a positive regulation of myeloid leukocyte cytokine production involved in immune response
Regulates: positively regulates myeloid dendritic cell cytokine production
Aspect: biological process
Evidence codes: IMP mutant phenotype

Genes annotated directly (6):
- Mavs (mitochondrial antiviral signaling protein): involved in, IMP PMID:21703541
- Ddx21 (DExD box helicase 21): involved in, IMP PMID:21703541
- Ticam1 (TIR domain containing adaptor molecule 1): involved in, IMP PMID:21703541
- Rigi (RNA sensor RIG-I): involved in, IMP PMID:21703541
- Ddx1 (DEAD box helicase 1): involved in, IMP PMID:21703541
- Dhx36 (DEAH-box helicase 36): involved in, IMP PMID:21703541
